triglyceride storage
Mus musculus, Gene Ontology annotations

The process of binding or confining any triester of glycerol such that it is separated from other components of a biological system.

Identifier: GO:0030730
Synonyms: retention of triacylglycerol; retention of triglyceride; sequestering of triacylglycerol; sequestering of triglyceride; sequestration of triacylglycerol; sequestration of triglyceride
Parent terms: is a lipid storage
Aspect: biological process
Evidence codes: IMP mutant phenotype

Genes annotated directly (1):
- Fitm2 (fat storage-inducing transmembrane protein 2): acts upstream of or within, IMP (occurs in brown fat) PMID:24519944; IMP (occurs in white fat) PMID:24519944
